GO term: positive regulation of thymocyte apoptotic process
Species: Canis lupus familiaris
Database: Gene Ontology annotations
Description: Any process that activates or increases the frequency, rate or extent of thymocyte death by apoptotic process.
Identifier: GO:0070245
Synonyms: up regulation of thymocyte apoptosis; up-regulation of thymocyte apoptosis; upregulation of thymocyte apoptosis
Parent terms: is a positive regulation of T cell apoptotic process; is a regulation of thymocyte apoptotic process
Regulates: positively regulates thymocyte apoptotic process
Aspect: biological process
Evidence codes: IEA electronic annotation

Genes annotated directly (1):
- BBC3 (BCL2 binding component 3): involved in, IEA
